# Mitotic Prometaphase

Organism: Rattus norvegicus
Source: Reactome, Enrichment Map gene sets
Note: members projected from human orthologs

Genes (181):
Smc4, Incenp, Cetn2, Cdk1, Tuba1a, Cenpc, Nme7, Bub1b, Cenpq, Spc25, Cenpu, Csnk1e, Dync1li1, Cdk5rap2, Haus6, Pds5b, Rps27, Ppp2r5b, Ppp2r1b, Ckap5, Birc5, Ndc80, Akap9, Csnk2b, Pcnt,
Dynll2, Smc3, B9d2, Cep43, Rad21, Tubgcp5, Clasp2, Tubgcp3, Knl1, Ahctf1, Cdca8, Cenpl, Csnk2a1, Ccp110, Cep63, Ccnb2, Ppp2r5a, Nup43, Ranbp2, Zwint, Nuf2, Ska2, Haus4, Kntc1, Mzt1,
Pmf1, Alms1, Cenpt, Ncapd2, Ppp2ca, Cenpn, Tubb4b, Dynll1, Cenpk, Numa1, Nup85, Nde1, Aurkb, Haus1, Ppp1cc, Mad2l1, Sfi1, Rangap1, Ska2l1, Ndel1, Mzt2, Dctn2, Prkaca, Sec13, Eml4,
Sgo1, Cep57, Mad1l1, Nup133, Cdc20, Odf2, Cep192, Ccnb1, Cep152, Plk1, Cep290, Plk4, Taok1, Pcm1, Cenpi, Mis12, Cenph, Wapl, Prkar2b, Smc2, Nek2l1, Nup107, Haus5, Xpo1, Cep250,
Clasp1, Hdac8, Ppp2r1a, Dync1li2, Kif2b, Pafah1b1, Nedd1, Pds5a, Ssna1, Ncapg, Ppp2cb, Cenpp, Ofd1, Cenpf, Cep78, Nudc, Stag2, Hsp90aa1, Zw10, Smc1a, Dync1i1, Cpap, Cep41, Cenpa, Spdl1,
Csnk1d, Nup160, Dctn1, Ppp2r5c, Cep131, Ninl, Nup98, Tuba4a, Ywhag, Cenpm, Cenpe, Tubgcp4, Sgo2, Ska1, Tubgcp2, Kif18a, Dync1i2, Kif2a, Zwilch, Cep76, Dsn1, Tubgcp6, Tubb4a, Kif2c, Ppp2r5e,
Stag1, Haus8, Nup37, Itgb3bp, Cep72, Rcc2, Cenpo, Tubg2, Cep70, Actr1a, Dync1h1, Ncaph, Nsl1, Haus7, Tubg1, Ccnb2-ps2, Sdccag8, Spc24, Ppp2r5d, Cdca5, Cep164, Ercc6l, Mapre1, Tubb5, Firrm,
Bub1, Cep135, Dctn3l1, Ywhae, Clip1, Csnk2a2

Identifier: R-RNO-68877.1
